Organism: Homo sapiens
Source: Enrichr library Rummagene signatures
Set type: gene sets mined from supplementary tables of open-access papers
Resource: https://rummagene.com/

Labelled down (36):
- AIM2 (absent in melanoma 2)
- ALOX5 (arachidonate 5-lipoxygenase)
- ANXA3 (annexin A3)
- CEACAM1 (CEA cell adhesion molecule 1)
- CEACAM5 (CEA cell adhesion molecule 5)
- CEACAM6 (CEA cell adhesion molecule 6)
- CEACAM7 (CEA cell adhesion molecule 7)
- CLDN22 (claudin 22)
- CNR2 (cannabinoid receptor 2)
- CSF3R (colony stimulating factor 3 receptor)
- DDIT3 (DNA damage inducible transcript 3)
- FCGR1A (Fc gamma receptor Ia)
- FCGR1BP (Fc gamma receptor Ib, pseudogene)
- HP (haptoglobin)
- HPR (haptoglobin-related protein)
- HYDIN (HYDIN axonemal central pair apparatus protein)
- JUND (JunD proto-oncogene, AP-1 transcription factor subunit)
- KCNJ15 (potassium inwardly rectifying channel subfamily J member 15)
- LTF (lactotransferrin)
- MARCKS (myristoylated alanine rich protein kinase C substrate)
- NPC2 (NPC intracellular cholesterol transporter 2)
- P2RY13 (purinergic receptor P2Y13)
- P2RY14 (purinergic receptor P2Y14)
- PPT2 (palmitoyl-protein thioesterase 2)
- PSG1 (pregnancy specific beta-1-glycoprotein 1)
- PSG3 (pregnancy specific beta-1-glycoprotein 3)
- PSG4 (pregnancy specific beta-1-glycoprotein 4)
- PSG6 (pregnancy specific beta-1-glycoprotein 6)
- PSG7 (pregnancy specific beta-1-glycoprotein 7)
- PSG8 (pregnancy specific beta-1-glycoprotein 8)
- PSG9 (pregnancy specific beta-1-glycoprotein 9)
- SIGLEC14 (sialic acid binding Ig like lectin 14)
- SIGLEC5 (sialic acid binding Ig like lectin 5)
- STAP1 (signal transducing adaptor family member 1)
- SUCNR1 (succinate receptor 1)
- WWC2 (WW and C2 domain containing 2)

Set: PMC4816531-pntd.0004570.s003.xls-LCD Vs LCL DOWN-Unnamed 1
Study: PMC4816531
